PMC5731705-pone.0189664.s004.xlsx-DN Vs Null-GO 0032501
Homo sapiens, Enrichr library Rummagene signatures

Study: PMC5731705
Set type: gene sets mined from supplementary tables of open-access papers
Resource: https://rummagene.com/

Labelled down (406):
EFNB1, CDH2, FNIP1, THBS4, CCND1, MYL9, STC2, PHLDB2, AQP1, BDKRB2, SMC1A, MMP12, SIX4, OXCT1, HOXA13, TSPO, SEMA3B, NRG1, COL15A1, ULK1, EREG, DUSP5, EPHA2, IGFBP7, ENPP1,
MTHFD1, TNFAIP6, KDM5B, PNP, SEMA3D, UBA7, PLK2, GAS7, HAS2, GINS1, PTPRN, LY96, RPL7L1, USP1, PSG1, TANC1, TXNRD3, GNG5B, TNIK, KDM6B, BRCA1, SOX4, KCNMA1, FMN2, LDB2,
HERC6, PLA2G4C, E2F1, PDE5A, CNGA3, IL6, LGR4, ACE, MDK, AGRN, ASF1B, CDKN1B, PTPRJ, KIF26B, TBX3, DHCR24, EPAS1, ANTXR1, IL1B, MAPK8IP3, PRLR, NINJ1, AKR1B1, FZD2, COL7A1,
RPS6KA2, TYRO3, APOE, RB1CC1, SOCS1, DUSP6, COL8A2, MMP11, PPAT, NPTX2, SHROOM3, AMIGO2, DYNC2H1, ZMIZ1, TIPARP, PBXIP1, TNXB, NCAM1, STRA6, WNT5A, ANK2, AMY1C, TIMELESS, FAT4, USP53,
SIPA1L1, GPRC5B, ZSWIM6, MEIS1, RECQL4, EMP2, RAB8B, CLU, CRIM1, FJX1, PSG8, PPL, ADAM19, GLI2, PSG3, GFRA1, CITED2, ITGA1, DMPK, STMN2, ADAMTS5, FAP, TNFAIP2, OSGIN1, LHX9,
MKX, NRN1, GBP1, CRYAB, HSPB1, RSPO3, CBX5, SIX1, TNS3, DHRS3, PREX1, LMOD1, PARP1, G6PD, CAPRIN2, SMARCA1, RUVBL1, CEACAM5, COL4A2, SFRP1, MDM2, UNG, SEMA3A, NR2F2, AK4P3,
JUNB, SEMA5A, TRIP13, SIM1, GPC4, CCNYL2, AK4, SERPINB7, DCLK2, COMP, CDKN2D, ID2, TRHDE, LRP5, DUSP1, LCP1, PSG7, TGM2, GNPNAT1, MEOX2, IL7R, IFRD1, IER2, DYRK1B, PDE4B,
ICAM1, COL4A1, ZMYM2, MEIS2, SFRP2, CLN6, B4GALT2, CEBPD, PSG4, RRM1, E2F8, ATF3, SLC1A4, UMPS, ANGPTL2, PLCG1, NFAT5, PAK1, TFAP2A, AMY2A, INHBA, HSD11B1, DKK1, GPNMB, AGPAT5,
RBPJ, ETV5, ERRFI1, TBL1XR1, SOCS3, SMPD1, MSH2, CCL2, EGFL7, NASP, GPRIN1, HIVEP1, HNRNPAB, GINS4, SIPA1L3, SULF1, SPRY2, ANKRD1, COL5A3, ELN, CRLF1, S100A4, EGR2, PLEKHA5, FIGNL1,
FOSB, RHOJ, SNRPE, CYP26B1, GNG5, KLF13, GBP2, CYGB, ADAM15, CSRP2, SLC29A1, SDC4, MYLK, AMY1A, S100A6, TNXA, GPAM, IFIH1, IRS2, FLT1, SEMA4B, NCAPG2, POLR2G, TENM3, GSDME,
RIGI, ITGA4, MCM8, MCAM, TWIST2, CCNYL3, CCBE1, TP53INP2, OGDH, TSHZ1, ACTC1, HSPB7, PSG9, RAC2, CEACAM7, EXO1, TBK1, ZC3H12A, WNT2, DAAM1, ALCAM, TPP1, SORT1, ADAMTS1, ITPR3,
OSTM1, PTGS2, BDNF, MFGE8, CCDC14, RSPO4, BDKRB1, ITGA11, LDB1, GRIK2, UCHL1, FANCG, LITAF, ABCC9, SATB1, FZD1, SMARCD3, ID3, SRPX2, CEACAM1, GBA1, BPTF, CEACAM6, DONSON, IFITM3,
ARHGAP22, LAMB3, MID1, L3MBTL3, ANGPTL4, EPHA5, PHF21A, SLC7A11, IGF2R, MANF, PTGDS, TFPI2, NTN4, CNTNAP1, PLAT, GPX4, EHD3, PSG6, EML1, APH1A, ZFP36, KAZN, ZHX2, FBL, ID1,
PENK, PARK7, GDF10, APOD, TNFRSF1B, EIF4A3, LAMA2, CREBRF, FOS, ZBTB18, F2RL2, FOXF1, HMOX1, PCNA, PTPRM, SULF2, OXTR, RARRES2, CCNYL1, CUL4B, SEMA3F, MN1, CNN1, EMP1, PDLIM7,
ZNF281, SSPN, PTN, NXN, TGFB1, DACT1, AZI2, POLR2A, SCN9A, RERE, ANGPT1, FEN1, ACTA2, HEXIM1, DAB1, CUX1, ATOH8, SPRY4, HELLS, NGFR, NISCH, GBP3, NUDT1, IFITM1, PTPRK,
IGFBP5, DDX60, RPL38, EGR1, NEXN, DDR1, HOXA11, CLEC3B, KRT19, KLF6, VAMP5, F3, PBX1, RPL39L, LUM, OSR1, MFAP5, ESCO2, AKIRIN2, HS6ST1, MIF, ACVRL1, HSPA2, GPM6B, IFT81,
BCAS3, AMY1B, AKAP9, BGN, LRP6, AMY2B
